Disease: lethal congenital contracture syndrome 3
Species: Drosophila melanogaster
Database: Alliance of Genome Resources disease annotations
Description: A lethal congenital contracture syndrome that has material basis in homozygous mutation in the PIP5K1C gene on chromosome 19p13.
Identifier: DOID:0060653
Synonyms: LCCS3; multiple contractural syndrome, Israeli Bedouin type B; multiple contracture syndrome, Israeli Bedouin type B
Parent terms: is a lethal congenital contracture syndrome; is a muscular atrophy; is a Contracture
Evidence codes: IEA electronic annotation

Associated genes (1):
- sktl (skittles): implicated via orthology, IEA based on PIP5K1C (Hsa)
